Organism: Homo sapiens
Source: Harmonizome dataset GO Biological Process Annotations 2023
Set type: biological process
Association: gene-biological process associations from curated gene annotations
Measurement: association by literature curation

Genes (231):
ADCY3, BBS4, BEST2, CNGB1, DRD2, GFY, GPR148, LOC112268384, MKKS, NXNL2, OBP2B, OMP, OR10A2, OR10A3, OR10A4, OR10A5, OR10A6, OR10A7, OR10AC1, OR10AD1, OR10AG1, OR10C1, OR10D3, OR10D4P, OR10G2,
OR10G3, OR10G4, OR10G6, OR10G7, OR10G8, OR10G9, OR10H1, OR10H2, OR10H3, OR10H4, OR10H5, OR10J1, OR10J3, OR10J4, OR10J5, OR10J6P, OR10K1, OR10K2, OR10P1, OR10R2, OR10S1, OR10T2, OR10Z1, OR12D1, OR12D2,
OR12D3, OR13C2, OR13C3, OR13C4, OR13C5, OR13C6P, OR13C7, OR13C8, OR13C9, OR13D1, OR13F1, OR13G1, OR13H1, OR13J1, OR1C1, OR1D2, OR1D5, OR1E1, OR1L6, OR1Q1, OR1R1, OR2A1, OR2A12, OR2A14, OR2A2,
OR2A25, OR2A4, OR2A42, OR2A5, OR2AE1, OR2AG1, OR2AG2, OR2AJ1, OR2AK2, OR2B11, OR2B2, OR2B3, OR2B6, OR2B8, OR2C1, OR2C3, OR2D2, OR2D3, OR2F1, OR2F2, OR2G2, OR2G3, OR2G6, OR2H1, OR2H2,
OR2I1, OR2J1, OR2J2, OR2J3, OR2K2, OR2L13, OR2L2, OR2L3, OR2L5, OR2L8, OR2M2, OR2M3, OR2M4, OR2M5, OR2M7, OR2S2, OR2T1, OR2T10, OR2T11, OR2T12, OR2T2, OR2T27, OR2T29, OR2T3, OR2T33,
OR2T34, OR2T35, OR2T4, OR2T5, OR2T6, OR2T7, OR2T8, OR2V1, OR2V2, OR2W1, OR2W3, OR2W5, OR2W6P, OR2Y1, OR2Z1, OR3A4P, OR4D1, OR4E1, OR4E2, OR51B4, OR51B5, OR51B6, OR51I1, OR51I2, OR51J1,
OR51M1, OR51V1, OR52A1, OR52A5, OR52D1, OR5AC2, OR5AK2, OR5AK3P, OR5AL1, OR5AP2, OR5B12, OR5B17, OR5B2, OR5B21, OR5B3, OR5D13, OR5D14, OR5D16, OR5D18, OR5D3, OR5F1, OR5I1, OR5L1, OR5L2, OR5M1,
OR5M10, OR5M11, OR5M3, OR5M8, OR5M9, OR5T1, OR5T2, OR5T3, OR5V1, OR6A2, OR6B1, OR6C2, OR6C3, OR6K2, OR6K3, OR6K6, OR6N1, OR6N2, OR6P1, OR6Q1, OR6Y1, OR7A5, OR8A1, OR8B12, OR8B2,
OR8B3, OR8B4, OR8B8, OR8D1, OR8D2, OR8D4, OR8G1, OR8G2P, OR8G3, OR8G5, OR8H1, OR8H2, OR8H3, OR8I2, OR8J1, OR8J2, OR8J3, OR8K1, OR8K3, OR8K5, OR8U1, OR8U3, OR8U8, OR8U9, OR9G4,
OR9I1, OR9Q1, OR9Q2, SLC24A4, SYT10, UBR3

Gene set: sensory perception of smell
The series of events required for an organism to receive an olfactory stimulus, convert it to a molecular signal, and recognize and characterize the signal. Olfaction involves the detection of chemical composition of an organism's ambient medium by chemoreceptors. This is a neurological process. (Gene Ontology, GO_0007608)
Link: http://amigo.geneontology.org/amigo/term/GO_0007608
